Organism: Rattus norvegicus
Source: Reactome, Enrichment Map gene sets
Note: members projected from human orthologs

Genes (113):
Adrm1 Arhgap32 Banp Canx Cbll1 Cdh1 Csnk2a1 Csnk2a2 Csnk2b Ctbp1 Ctbp2 Ctnnb1 Ctnnd1 Cts7l2 Ctsb Ctss Dad1 Ddost Dnm2 Dnttip1 Eed ENSRNOG00000062927 ENSRNOG00000066901 Eps15 Ezh2
Furin Ganab H2ab2 H2ac10 H2ac18 H2ac4 H2aj H2ax H2az2 H2bc1 H2bc12 H2bc27 H3c15 H3f3b H4c1 Hdac1 Hdac2 Hist1h2bc Hist1h2bo Hist1h2bq Jup Kdm1a Kmt5a Mdm2 Mogs
Mphosph8 Mtbp Ost4 Ostc Pcsk6 Pcsk7 Pip5k1c Pomt1 Pomt2 Prkcsh Psma1 Psma2 Psma3 Psma4 Psma5 Psma6 Psma7 Psmb1 Psmb2 Psmb3 Psmb4 Psmb5 Psmb6 Psmb6l1 Psmb7
Psmc1 Psmc2 Psmc3 Psmc4 Psmc5 Psmc6 Psmd1 Psmd11 Psmd12 Psmd13 Psmd14 Psmd2 Psmd3 Psmd6 Psmd7 Psmd8 Rbbp7 Rpn1 Rpn2 Rps27a Sec11a Sec11c Sirt1 Smarca4 Spcs1
Spcs2 Spcs3 Stt3a Suz12 Tle1 Tmem258b Twist1 Ubb Ubbl1 Ubc Vcl Zeb1 Zmym2

Pathway: Regulation of CDH1 Expression and Function
Identifier: R-RNO-9764265.1
